Organism: Homo sapiens
Source: miEAA, MNDR precursor

microRNAs (12):
hsa-mir-151a, hsa-mir-663a, hsa-mir-124-3, hsa-mir-1972-1, hsa-mir-203a, hsa-mir-509-1, hsa-mir-664a, hsa-mir-451a, hsa-mir-1184-1, hsa-mir-486-1, hsa-mir-124-2, hsa-mir-371a

microRNA set: Aortic Valve Stenosis
